Organism: Rattus norvegicus
Source: Gene Ontology annotations
Aspect: biological process
Evidence codes: IBA biological aspect of ancestor; IEA electronic annotation; ISO sequence orthology; ISS sequence or structural similarity

Genes annotated directly (3):
- Elac1 (elaC ribonuclease Z 1): involved in, IEA; ISO
- Ptcd1 (pentatricopeptide repeat domain 1): involved in, ISS; IBA; IEA
- Trmt10c (tRNA methyltransferase 10C, mitochondrial RNase P subunit): involved in, IEA; ISO

Genes annotated directly: involved in, ISO (4):
Elac2 Hsd17b10 Ssb Ssbl1

Further genes annotated to more specific terms (2):
Trnt1, LOC100911093

GO term: tRNA 3'-end processing
The process in which the 3' end of a pre-tRNA molecule is converted to that of a mature tRNA.
Identifier: GO:0042780
Synonyms: tRNA 3' processing
Parent terms: is a tRNA processing; is a RNA 3'-end processing
Child terms with annotated genes: tRNA 3'-terminal CCA addition (4); mitochondrial tRNA 3'-end processing (5)
